Organism: Homo sapiens
Source: ChEA3 tissue library, osteoblast
Content: genes co-expressed with the factor in samples of this tissue

Co-expressed genes (300):
FBXL7, ZBED3, LMBRD1, MKX, MAP2K5, RCBTB2, AMZ2P1, C6orf89, NUMBL, PTPRA, R3HDM2, SUSD6, SLC27A3, SGK2, RBMS1, MFAP4, GSTA4, LAMB2, FHDC1, ZDHHC14, ZCCHC24, ZNF302, FAM8A1, ECM2, TTC17,
ZNF362, NUB1, TOB1, BIVM, LTBP4, ABCA8, VAMP4, ZMAT3, SESN3, SKI, IGF1R, HSPG2, RP4-816N1.8, AHCYL1, SKOR1, CEP126, GLI3, NPR2, IGFBP5, PCMTD2, EPHX1, TIMP2, LRRC8D, OR13E1P, FHL1,
ADAMTS10, SULF2, LAPTM4A, TSPAN3, PLAG1, GTF2I, CCNI, LRRC56, RP11-795F19.5, GPRASP1, CD27, PDCD4, HGSNAT, MBTPS1, PAN2, GLIS2, FMOD, TNS2, PALM, ZHX2, BAG2, HDAC4, DGKD, WASF1, TRAM1,
IGF1, NIPAL2, CHRD, LATS2, OMD, SEMA3B, TMEM8B, OVGP1, PRMT2, POGZ, ABCC5, SLC35A1, WASL, COL14A1, RNF103, PTPRM, NEK9, FGF17, FSTL1, NFE2L2, SLC35E2B, ZNF204P, INSRR, MASP2, FYRD1,
APP, IL3RA, ZIC4, USP25, UBTD2, LTBP3, CREBBP, LEPROT, SLC5A9, RBL2, OLFML2A, TREX2, SSBP2, CEP68, PLXNB1, NFIX, FGF7, THRB, RNASEL, ATF7, PTGIS, CPZ, PCDHB14, NDFIP1, PCDHB15,
TMEM184C, GPR78, EIF4G3, SAP30L, FBXW2, FYCO1, ACRBP, LDLRAD4, SAXO4, KCNT2, TDRD6, PKDCC, RAMP1, MOSMO, TNXB, ADAMTSL5, GPR20, COL21A1, FOXC1, ZFTA, PABPC4, PLEKHA1, RBM33, PGAP1, C15orf62,
CASTOR1, SPPL3, KAZN, ARL6IP5, SYBU, KLHDC9, ETFDH, ZNF10, NEO1, SLIT3, CTDSP2, CYYR1, SLC44A2, SLC38A2, RP11-96C23.11, MEGF9, ZBTB4, RASSF2, ANKRD13B, UBE2H, SEMA6C, FAM110B, PJVK, GTF2IP4, ANTXR1,
TBC1D10C, MMP28, PILRA, PDE4A, PRRT2, CRTC3, ZNF503, RCAN2, MPPE1, CD81, ZNF540, HEATR5A, FBN1, WBP1L, PRPF40B, HR, KBTBD7, PCDHGB7, PLAC9, GTF2IP1, ZNF248, CCR7, PIWIL4, LRRN4CL, PREPL,
ARHGAP5, RIMS3, ELANE, GAS1, CYBRD1, HP1BP3, SGCE, WDSUB1, MYLIP, HTRA1, DDX17, ZFP36L2, MID1, BMS1P3, ADCY2, ADAMTS13, TM2D3, BICRAL, BTRC, SLC2A9, IFT80, UBAC2, UBXN4, GULP1, MAN1C1,
RBMXP4, COQ8B, CLSTN3, ALDH1L2, RNF150, KLHDC2, MFAP5, AMACR, WASF3, SIK2, C2CD5, ZBTB26, IL11RA, GPR37, SLC25A27, DPY19L4, ZNF664, ZNF862, FNBP1, SLC38A4, RFTN1, UST, ZNF181, SIRT3, DCN,
PIEZO2, TMEM59L, OGN, ZFP36L1, CD302, FAT4, TMEM50B, TJP1, GLCCI1, ZFYVE21, MTSS2, SMPDL3A, RARA, NID1, JAZF1, PABIR1, RGS11, DCAF8, EIF4A2, MARCHF6, CTD-2623N2.3, IZUMO4, TGM5, CMTM3, KSR1,
SSPN, SESTD1, AUTS2, TRO, HERPUD2, SLC30A1, PRRC2B, CCDC146, SOS1, MPHOSPH8, TAS2R5, GPX8, KLF3, SLC9A9, ZNF608, ARHGAP23, RTN3, AHCYL2, COLQ, SLC45A1, CAMK1D, MSL1, MAP3K8, LRSAM1, BCL6

Transcription factor: TCF7L2 (transcription factor 7 like 2)
